GO term: regulation of protein localization to mitochondrion
Species: Mus musculus
Database: Gene Ontology annotations
Description: Any process that modulates the frequency, rate or extent of protein localization to mitochondrion.
Identifier: GO:1903747
Parent terms: is a regulation of protein localization
Regulates: regulates protein localization to mitochondrion
Child terms with annotated genes: negative regulation of protein localization to mitochondrion (10); positive regulation of protein localization to mitochondrion (11)
Aspect: biological process
Evidence codes: IEA electronic annotation; IGI genetic interaction; ISO sequence orthology

Genes annotated directly (6):
- Atp5if1 (ATP synthase inhibitory factor subunit 1): involved in, ISO
- Bnip3l (BCL2/adenovirus E1B interacting protein 3-like): involved in, IGI with Bnip3l (has input Gabarapl1) PMID:20200478
- Srebf1 (sterol regulatory element binding transcription factor 1): involved in, IEA; ISO
- Pink1 (PTEN induced putative kinase 1): involved in, IEA; ISO
- Parl (presenilin associated, rhomboid-like): involved in, IEA; ISO
- Cdkn2a (cyclin dependent kinase inhibitor 2A): involved in, ISO

Further genes annotated to more specific terms (21):
- 4930550C14Rik (RIKEN cDNA 4930550C14 gene)
- Adcy10 (adenylate cyclase 10)
- Bag3 (BCL2-associated athanogene 3)
- Bag4 (BCL2-associated athanogene 4)
- Bbc3 (BCL2 binding component 3)
- Dnaja1 (DnaJ heat shock protein family (Hsp40) member A1)
- Fbxw7 (F-box and WD-40 domain protein 7)
- Gsk3a (glycogen synthase kinase 3 alpha)
- Hspa1l (heat shock protein 1-like)
- Hsph1 (heat shock 105kDa/110kDa protein 1)
- Lrrk2 (leucine-rich repeat kinase 2)
- Mapt (microtubule-associated protein tau)
- Nol3 (nucleolar protein 3 (apoptosis repressor with CARD domain))
- Pmaip1 (phorbol-12-myristate-13-acetate-induced protein 1)
- Prkaa1 (protein kinase, AMP-activated, alpha 1 catalytic subunit)
- Ptpn5 (protein tyrosine phosphatase, non-receptor type 5)
- Sh3glb1 (SH3-domain GRB2-like B1 (endophilin))
- Siah3 (siah E3 ubiquitin protein ligase family member 3)
- Sirt4 (sirtuin 4)
- Tomm7 (translocase of outer mitochondrial membrane 7)
- Tomm70a (translocase of outer mitochondrial membrane 70A)
